# eukaryotic 43S preinitiation complex (GO:0016282)

Organism: Homo sapiens
Source: miEAA, GO Annotations indirect mature

microRNAs (188):
hsa-miR-3691-3p, hsa-miR-137-3p, hsa-miR-26b-5p, hsa-miR-4451, hsa-miR-30a-5p, hsa-miR-548aq-3p, hsa-miR-627-3p, hsa-miR-5007-3p, hsa-miR-888-5p, hsa-miR-10b-5p, hsa-miR-6858-5p, hsa-miR-363-3p, hsa-miR-613, hsa-miR-6850-3p, hsa-miR-18a-3p, hsa-miR-8060, hsa-miR-6805-5p, hsa-miR-30a-3p, hsa-miR-488-3p, hsa-miR-3123, hsa-miR-3613-3p, hsa-miR-4672, hsa-miR-129-5p, hsa-miR-6505-3p, hsa-miR-4488,
hsa-miR-4328, hsa-miR-612, hsa-miR-4647, hsa-miR-186-5p, hsa-miR-5582-5p, hsa-miR-1252-5p, hsa-miR-5004-5p, hsa-miR-4522, hsa-miR-548am-3p, hsa-miR-7849-3p, hsa-miR-32-5p, hsa-miR-520h, hsa-miR-2054, hsa-miR-1180-3p, hsa-miR-4784, hsa-miR-3622a-5p, hsa-miR-505-3p, hsa-miR-1184, hsa-miR-382-5p, hsa-miR-206, hsa-miR-617, hsa-miR-1250-3p, hsa-miR-193b-3p, hsa-miR-3925-5p, hsa-miR-15a-5p,
hsa-miR-4704-5p, hsa-miR-3978, hsa-miR-548ah-5p, hsa-miR-4766-5p, hsa-miR-3160-3p, hsa-miR-497-5p, hsa-miR-4697-5p, hsa-miR-3664-5p, hsa-miR-152-5p, hsa-miR-562, hsa-miR-5194, hsa-miR-7160-5p, hsa-miR-1323, hsa-miR-4496, hsa-miR-873-3p, hsa-miR-520g-3p, hsa-miR-92a-3p, hsa-miR-1206, hsa-miR-1205, hsa-miR-92b-3p, hsa-miR-5189-5p, hsa-miR-3120-5p, hsa-miR-1279, hsa-miR-30d-3p, hsa-miR-3941,
hsa-miR-550b-3p, hsa-miR-939-3p, hsa-miR-8068, hsa-miR-8065, hsa-miR-302d-5p, hsa-miR-103a-3p, hsa-miR-4536-5p, hsa-miR-4653-3p, hsa-miR-376a-2-5p, hsa-miR-548as-3p, hsa-miR-367-3p, hsa-miR-548aj-3p, hsa-miR-302b-5p, hsa-miR-17-3p, hsa-miR-4699-5p, hsa-miR-568, hsa-miR-466, hsa-miR-8063, hsa-miR-4495, hsa-miR-1224-5p, hsa-miR-3908, hsa-miR-4689, hsa-miR-4795-5p, hsa-miR-660-5p, hsa-miR-548x-3p,
hsa-miR-548j-3p, hsa-miR-4778-5p, hsa-miR-6797-3p, hsa-miR-554, hsa-miR-653-5p, hsa-miR-548ah-3p, hsa-miR-6859-5p, hsa-miR-3125, hsa-miR-1243, hsa-miR-4643, hsa-miR-6849-3p, hsa-miR-5571-5p, hsa-miR-3150b-3p, hsa-miR-6124, hsa-miR-497-3p, hsa-miR-1303, hsa-miR-877-5p, hsa-miR-16-5p, hsa-miR-6866-5p, hsa-miR-7159-5p, hsa-miR-6860, hsa-miR-4789-3p, hsa-miR-371b-5p, hsa-miR-3654, hsa-miR-580-5p,
hsa-miR-6076, hsa-miR-21-5p, hsa-miR-3129-3p, hsa-miR-5579-3p, hsa-miR-1285-3p, hsa-miR-6838-5p, hsa-miR-6888-3p, hsa-miR-4662b, hsa-miR-5011-3p, hsa-miR-107, hsa-miR-373-5p, hsa-miR-4659a-3p, hsa-miR-4423-3p, hsa-miR-195-5p, hsa-miR-548e-5p, hsa-miR-6734-5p, hsa-miR-3152-3p, hsa-miR-196a-3p, hsa-miR-3609, hsa-miR-25-3p, hsa-miR-661, hsa-miR-4426, hsa-miR-345-5p, hsa-miR-3187-5p, hsa-miR-6830-3p,
hsa-miR-411-5p, hsa-miR-570-3p, hsa-miR-6864-3p, hsa-miR-3184-5p, hsa-miR-5093, hsa-miR-4751, hsa-miR-5700, hsa-miR-3158-5p, hsa-miR-6787-3p, hsa-miR-616-5p, hsa-miR-1237-5p, hsa-miR-423-5p, hsa-miR-511-5p, hsa-miR-544a, hsa-miR-10a-5p, hsa-miR-4698, hsa-miR-4659b-3p, hsa-miR-590-5p, hsa-miR-1-3p, hsa-miR-6875-3p, hsa-miR-5583-5p, hsa-miR-30e-3p, hsa-miR-1253, hsa-miR-3916, hsa-miR-4666a-5p,
hsa-miR-3672, hsa-miR-6853-3p, hsa-miR-4726-3p, hsa-miR-6885-3p, hsa-miR-6738-5p, hsa-miR-7850-5p, hsa-miR-424-5p, hsa-miR-15b-5p, hsa-miR-548o-3p, hsa-miR-3065-5p, hsa-miR-1914-3p, hsa-miR-4666b, hsa-miR-548ae-3p
